GO term: establishment or maintenance of actin cytoskeleton polarity
Species: Saccharomyces cerevisiae S288C
Database: Gene Ontology annotations
Description: Any cellular process that results in the specification, formation or maintenance of polarized actin-based cytoskeletal structures.
Identifier: GO:0030950
Parent terms: is a actin cytoskeleton organization; is a establishment or maintenance of cytoskeleton polarity
Aspect: biological process
Evidence codes: IBA biological aspect of ancestor; IEA electronic annotation; IGI genetic interaction; IMP mutant phenotype; IPI physical interaction; NAS non-traceable author statement

Genes annotated directly (21):
- TOR2 (phosphatidylinositol kinase-related protein kinase TOR2): involved in, IMP PMID:12408816; NAS PMID:14736892
- AVO2 (Avo2p): involved in, IPI with TOR2 PMID:12408816; NAS PMID:14736892
- MSB3 (Rab GTPase-activating protein MSB3): involved in, NAS PMID:16166638
- RHO3 (Rho family GTPase RHO3): involved in, IMP PMID:10588647; IMP PMID:8852836
- SPA2 (Spa2p): involved in, NAS PMID:16166638
- SLM2 (phosphatidylinositol 4,5-bisphosphate-binding protein): involved in, IPI with BIT61 PMID:15689497; IPI with AVO2 PMID:15689497; IEA
- BIT61 (Bit61p): involved in, IPI with TOR2 PMID:14736892; NAS PMID:14736892
- SLM1 (phosphatidylinositol 4,5-bisphosphate-binding protein): involved in, IPI with BIT61 PMID:15689497; IPI with AVO2 PMID:15689497; IEA
- PEA2 (Pea2p): involved in, NAS PMID:16166638
- ROT1 (Rot1p): involved in, IMP PMID:17606994
- AVO1 (Avo1p): involved in, IMP PMID:12408816; IPI with TOR2 PMID:12408816; NAS PMID:14736892
- CBK1 (serine/threonine protein kinase CBK1): involved in, IMP PMID:11259593
- GVP36 (Gvp36p): involved in, IMP PMID:18156177
- TSC11 (TORC2 complex subunit TSC11): involved in, IPI with TOR2 PMID:12408816; NAS PMID:14736892; IMP PMID:15809876
- MSB4 (Rab GTPase-activating protein MSB4): involved in, NAS PMID:16166638
- LST8 (TOR complex subunit LST8): involved in, IMP PMID:12408816; NAS PMID:14736892
- BUD14 (protein phosphatase regulator BUD14): involved in, IBA
- VHS2 (Vhs2p): involved in, IGI with MLF3 (part of cellular response to heat) PMID:16816427
- MLF3 (Mlf3p): involved in, IGI with VHS2 (part of cellular response to heat) PMID:16816427
- BUD6 (formin-mediated actin nucleation enhancer): involved in, NAS PMID:16166638
- BNI1 (formin BNI1): involved in, NAS PMID:16166638

Complexes and other annotated entities (2):
- TORC2 complex: involved in, NAS PMID:14736892
- Polarisome: involved in, IMP PMID:16166638; NAS PMID:16166638
